Curated Gene Ontology annotations of one organism
Evidence codes: ISS sequence or structural similarity

extracellular region (cellular component, GO:0005576)
- P0DQS8 (Nemertide alpha-6): located in, ISS
- P0DQS6 (Nemertide alpha-4): located in, ISS

Organism: Lineus sanguineus
